Organism: Mus musculus
Source: miEAA, miRTarBase mature

microRNAs (13):
mmu-miR-1195 mmu-miR-1199-5p mmu-miR-1955-5p mmu-miR-1970 mmu-miR-298-5p mmu-miR-3089-5p mmu-miR-3102-5p mmu-miR-323-5p mmu-miR-592-5p mmu-miR-599 mmu-miR-665-3p mmu-miR-709 mmu-miR-804

microRNA set: Zfp385c
